Disease: intestinal volvulus
Species: Rattus norvegicus
Database: Alliance of Genome Resources disease annotations
Description: An intestinal obstruction characterized by abnormal rotation of the intestines.
Identifier: DOID:8445
Synonyms: familial intestinal malrotation; intestine volvulus; twist of intestine, bowel, or colon; volvulus; volvulus of midgut
Parent terms: is a intestinal obstruction; is a Torsion Abnormality; is a Digestive System Abnormalities
Evidence codes: IEA electronic annotation

Associated genes (1):
- Fgfr2 (fibroblast growth factor receptor 2): implicated via orthology, IEA based on FGFR2 (Hsa)
